Organism: Aspergillus nidulans FGSC A4
Source: Gene Ontology annotations
Aspect: cellular component
Evidence codes: IEA electronic annotation

Genes annotated directly (1):
- pbsA: part of, IEA

GO term: Mcs4 RR-MAPKKK complex
A protein complex that consists of a phospho relay component and a MAPK cascade component. The complex is involved in signaling oxidative stress and osmostress.
Identifier: GO:1990315
Parent terms: is a protein-containing complex
